GO term: cytoplasmic side of membrane
Species: Mus musculus
Database: Gene Ontology annotations
Description: The leaflet of a membrane that faces the cytoplasm, including any protein embedded in, attached to, or peripherally associated with it.
Identifier: GO:0098562
Parent terms: is a side of membrane
Child terms with annotated genes: cytoplasmic side of plasma membrane (183); cytoplasmic side of endosome membrane (8); cytoplasmic side of mitochondrial outer membrane (11); cytoplasmic side of transport vesicle membrane (1); cytoplasmic side of Golgi membrane (4); cytoplasmic side of endoplasmic reticulum membrane (38); cytoplasmic side of lysosomal membrane (13); cytoplasmic side of trans-Golgi network membrane (3)
Aspect: cellular component
Evidence codes: IDA direct assay; IEA electronic annotation; ISO sequence orthology; ISS sequence or structural similarity

Genes annotated directly (8):
- Fkbp1a (FK506 binding protein 1a): located in, ISS
- Plcb3 (phospholipase C, beta 3): located in, IEA; ISO
- Rasal3 (RAS protein activator like 3): located in, IEA; ISO
- Snap23 (synaptosomal-associated protein 23): is active in, IDA PMID:38198890
- Stx1a (syntaxin 1A (brain)): located in, ISO; IEA
- Stx1b (syntaxin 1B): located in, ISO
- Stx4a (syntaxin 4A (placental)): located in, ISO
- Vamp4 (vesicle-associated membrane protein 4): is active in, IDA PMID:38198890

Further genes annotated to more specific terms (255):
Ap2a1, Myo1f, Nlrp10, Rasa3, Rnf31, Bloc1s2, Ank2, Jak3, Sptlc2, Traf2, G6pd2, Ppp3ca, Rps28, Fermt2, Npc1, Iqgap1, Epm2aip1, Litaf, Tgm3, Stac, Gnas, Dsg1a, Traf6, Gng2, Sptlc1,
Tirap, Ptpn4, Pgm5, Kcnab2, Qtrt2, Dsg1b, Farp1, Myd88, Myzap, Kras, Hk1, Traf3, Gng13, Gnat1, Gnb4, Ap2s1, Lyn, Gnat2, Pi4kb, Fer, Gngt2, Gng8, Rgs1, Rab5a, Gck,
Sppl3, Gng5c, Mapt, Cdh1, Becn1, Grk2, C3, Lrrk2, Gfap, Cerk, Gna13, Sqle, Hmgcr, Racgap1, Htra2, Esyt2, Cyld, Kxd1, Loricrin, Gng4, Ptprc, Ajap1, Ryr1, Alox15, S100a6,
Rhoa, Dsg1c, Gnai3, Aspscr1, Mien1, Cnp, Gna11, Bloc1s1, Ptpn1, G6pdx, Iqce, Slc4a1, Ikbkb, Gng10, Atp2b1, Alg1, Syt6, Rgs2, C2cd2l, Jup, Cfp, Gem, Dlg1, Gng12, Chmp4b,
Gnal, Otulinl, Chmp7, Sppl2a, Snx18, Fes, Map2k2, Alg13, Gnb2, Cisd1, Pkd2, Cd2, Ldlrap1, Ap2a2, Arf1, Fdft1, Osbpl2, Fgfr3, Rps29, Ap4b1, Ptpn22, Mcf2l, Gm2a, Rgs17, Dst,
Qtrt1, H13, Kcnab1, Gng5, Gm6993, Atp2c2, Rpl27, Ntsr1, Cfb, Degs1, Rgs13, Epm2a, Ryr2, Rgs5, Hck, Stac3, Rgs16, Hkdc1, Sptssa, Lss, Plcd1, Efcab7, Socs3, Akap5, Cabp1,
Borcs7, Pkp4, Nphs2, Chmp4c, Plekha4, Rgs20, Cers2, Shroom4, Baiap2, Epn3, Gng14, Rab21, Rps26, Gnaq, Myh9, Alg2, Ptpn3, Stac2, Ap2m1, Cers1, Ap2b1, Rgs8, Borcs6, Gng3, Rasgrp4,
Kit, Drd4, Hk2, Snapin, Gnb1, Gna14, Gngt1, Litafd, Gnb3, Th, Atp2a2, Hk3, Vapa, Dnaja3, Ppp1r9b, Pten, Myh10, Cers4, Cdk16, Cnr2, Micall1, Msn, Hid1, Ncf1, Prmt8,
Rgs18, Gna12, Cers5, Gng7, Diablo, Gna15, Cdip1, Rgs4, Acp1, Gnaz, Gnai1, Dtna, Gnao1, Plcd4, Ank1, Spta1, Syap1, Gnb5, Cyth1, Jak1, Ptp4a1, Gphn, Pitpnm2, Itpr3, Sppl2b,
Jak2, Snx5, Birc2, Plpp6, Kdsr, Plcd3, Stard3, Kcnip1, Samd10, Rgs21, Gnai2, Alg14, Gng11, Borcs5, Sppl2c, Degs1l, Gpr88, Rgs19, Borcs8, Esyt3, Gnat3, Ptpn7, Chuk, Gnrh1, Traf5,
Kat2a, Samd12, Alg5, Cgas, Epb41
